Organism: Sus scrofa
Source: Gene Ontology annotations
Aspect: biological process
Evidence codes: IEA electronic annotation

Genes annotated directly (1):
- ZFPM1 (zinc finger protein, FOG family member 1): involved in, IEA

GO term: negative regulation of mast cell differentiation
Any process that decreases the rate, frequency or extent of mast cell differentiation, the process in which a relatively unspecialized myeloid precursor cell acquires the specialized features of a mast cell. A mast cell is a cell that is found in almost all tissues containing numerous basophilic granules and capable of releasing large amounts of histamine and heparin upon activation.
Identifier: GO:0060377
Parent terms: is a negative regulation of myeloid leukocyte differentiation; is a regulation of mast cell differentiation
Regulates: negatively regulates mast cell differentiation
